BH4-deficient hyperphenylalaninemia A
Mus musculus, Alliance of Genome Resources disease annotations

A tetrahydrobiopterin (BH4)-deficient hyperphenylalaninemia that is characterized by hyperphenylalaninemia, depletion of the neurotransmitters dopamine and serotonin, and progressive cognitive and motor deficits that has material basis in autosomal recessive inheritance of mutation in the gene encoding 6-pyruvoyl-tetrahydropterin synthase (PTS) on chromosome 11q23.1.

Identifier: DOID:0090106
Synonyms: 6-pyruvoyl-tetrahydrobiopterin synthase deficiency; 6-pyruvoyl-tetrahydropterin synthase deficiency; HPABH4A; Hyperphenylalaninemia, BH4-Deficient, Type A; Hyperphenylalaninemia due to 6-pyruvoyltetrahydropterin synthase deficiency; PTS Deficiency
Parent terms: is a autosomal recessive disease; is a tetrahydrobiopterin (BH4)-deficient hyperphenylalaninemia; is a phenylketonuria
Evidence codes: IEA electronic annotation; TAS traceable author statement

Associated genes (1):
- Pts (6-pyruvoyl-tetrahydropterin synthase): implicated, TAS (Pts<tm1Thny>) PMID:12734191; TAS (Pts<tm1Ich>) PMID:11517215 | implicated via orthology, IEA based on PTS (Hsa)
